Organism: Caenorhabditis elegans
Source: WormBase phenotype annotations

Genes whose perturbation gives this phenotype (11):
- apc-1 (Anaphase-promoting complex subunit 1): (allele) WBPaper00004484
- cdc-26 (Anaphase-promoting complex subunit CDC26): (RNAi) WBPaper00029199
- cks-1 (Cyclin-dependent kinases regulatory subunit): (RNAi) WBPaper00004803
- emb-1 (Anaphase-promoting complex subunit emb-1): (allele) WBPaper00004484; (allele) WBPaper00039858; (RNAi) WBPaper00036141
- emb-27 (Cell division cycle protein 16 homolog): (allele) WBPaper00004484; (RNAi) WBPaper00029199
- emb-30 (Abnormal embryogenesis protein 30): (allele) WBPaper00003989; (allele) WBPaper00004484; (allele) WB:WBVar00253062
- K10D2.5 (uncharacterized protein): (RNAi) WBPaper00036141
- mat-1 (Cell division cycle protein 27 homolog): (allele) WBPaper00004484
- mat-3 (Cell division cycle protein 23 homolog): (allele) WBPaper00004484; (allele) WBPaper00065848
- W10C6.3: (allele) WBPaper00004484
- zyg-11 (Early embryogenesis protein zyg-11): (allele) WB:WBVar00089013

Phenotype: meiosis metaphase to anaphase transition block
Oocyte chromosomes arrest in metaphase of meiosis I without transitioning to anaphase or producing polar bodies.
Identifier: WBPhenotype:0001216
Parent terms: is a meiosis variant; is a metaphase to anaphase transition defect
